TFB2M (Homo sapiens): relations recorded in curated interaction databases

TFB2M interacts with AARS2 (BioGRID) [PMID 34079125]; APLNR (BioGRID) [PMID 33961781]; AQP3 (BioGRID) [PMID 33961781]; ATP5F1B (IntAct/BioGRID) [PMID 30021884]; C1QBP (BioGRID) [PMID 22904065]; CACNG4 (BioGRID) [PMID 33961781]; CCNF (BioGRID) [PMID 36114006]; CD70 (IntAct/BioGRID) [PMID 28514442, 33961781]; CD80 (BioGRID) [PMID 33961781]; CDH16 (BioGRID) [PMID 33961781]; CFTR (IntAct) [PMID 36012204]; CIT (BioGRID) [PMID 31586073]; CLEC16A (BioGRID) [PMID 36538041]; CMKLR1 (BioGRID) [PMID 33961781]; CUL3 (IntAct/BioGRID) [PMID 21145461, 35563538]; DYNC1I2 (BioGRID) [PMID 28718761]; EFTUD2 (BioGRID) [PMID 28515276]; EGLN3 (BioGRID) [PMID 26972000]; ESR1 (IntAct/BioGRID) [PMID 31527615]; FBXO6 (BioGRID) [PMID 22268729]; FFAR1 (BioGRID) [PMID 33961781]; GAR1 (IntAct/BioGRID) [PMID 26496610]; GLMP (BioGRID) [PMID 33961781]; GPR12 (BioGRID) [PMID 33961781]; GPR182 (BioGRID) [PMID 33961781].
TFB2M interacts with GPR45 (BioGRID) [PMID 33961781]; GPR55 (BioGRID) [PMID 33961781]; GYPB (BioGRID) [PMID 33961781]; HIF1AN (BioGRID) [PMID 26972000]; HLA-B (BioGRID) [PMID 33961781]; HNF4A (BIND) [PMID 14988562]; KIF14 (BioGRID) [PMID 31586073]; KLRC1 (BioGRID) [PMID 33961781]; LAMP2 (BioGRID) [PMID 33961781]; LRRC25 (BioGRID) [PMID 33961781]; LRRK2 (IntAct) [PMID 31046837]; MALAT1 (BioGRID) [PMID 28973437]; MFSD4A (BioGRID) [PMID 33961781]; MGARP (BioGRID) [PMID 33961781]; MKI67 (IntAct/BioGRID) [PMID 26949251]; MRPL12 (DIP) [PMID 22003127]; MTARC1 (IntAct/BioGRID) [PMID 27173435]; NANOG (BioGRID) [PMID 26687479]; NPTN (BioGRID) [PMID 33961781]; NTRK1 (BioGRID) [PMID 25921289]; OLFM4 (BioGRID) [PMID 26186194]; OPALIN (BioGRID) [PMID 33961781]; OTULIN (BioGRID) [PMID 36398858]; P2RX2 (BioGRID) [PMID 33961781]; P2RY8 (BioGRID) [PMID 33961781].
TFB2M interacts with PAM16 (IntAct/BioGRID) [PMID 27173435]; PARP1 (BioGRID) [PMID 35013556]; PHB1 (BioGRID) [PMID 27025967]; PHLDA3 (IntAct) [PMID 17353931]; PNP (HPRD) [PMID 12068295]; POLRMT (IntAct/DIP/HPRD) [PMID 12068295, 21278163, 22003127, 29149603]; POU5F1 (BioGRID) [PMID 26687479]; PTH1R (BioGRID) [PMID 33961781]; PTH2R (BioGRID) [PMID 33961781]; RAB4B (IntAct/BioGRID) [PMID 26496610]; RAMP2 (BioGRID) [PMID 33961781]; RECQL4 (BioGRID) [PMID 29229926]; RNF113A (BioGRID) [PMID 35819319]; RNF149 (BioGRID) [PMID 33961781]; RYBP (IntAct) [PMID 34316702]; SEPTIN2 (BioGRID) [PMID 35831314]; SLC15A1 (BioGRID) [PMID 33961781]; SLC16A11 (IntAct) [PMID 28666119]; SLC18A2 (BioGRID) [PMID 33961781]; SLC22A4 (BioGRID) [PMID 33961781]; SLC25A29 (IntAct/BioGRID) [PMID 27173435]; SLC2A1 (BioGRID) [PMID 33961781]; TFAM (IntAct/BioGRID/HPRD) [PMID 12068295, 12897151, 29149603]; TIPARP (BioGRID) [PMID 35439318]; TMEM150A (BioGRID) [PMID 33961781].
TFB2M interacts with TMEM9 (BioGRID) [PMID 33961781]; TMEM9B (BioGRID) [PMID 33961781]; TRIM67 (BioGRID) [PMID 36215168]; TUBG1 (IntAct/BioGRID) [PMID 26496610]; VIPR1 (BioGRID) [PMID 33961781]; ZRANB1 (BioGRID) [PMID 35944360].
TFB2M is in a complex with POLRMT (IntAct) [PMID 14681455, 29149603]; TFAM (IntAct) [PMID 14681455, 29149603].